mushroom body modulatory input neuron
Drosophila melanogaster, Alliance of Genome Resources curated wild-type expression

Neuron that feeds reward or punishment information into the mushroom body, having neuromodulatory terminals within the mushroom body and postsynaptic terminals elsewhere. The majority of these cells are octopaminergic or dopaminergic.

Identifier: FBbt:00047952
Synonyms: MB modulatory input neuron; MBIN; mushroom body input neuron; mushroom body modulatory neuron
Parent terms: is a mushroom body extrinsic neuron
Child terms with annotated genes: larval mushroom body modulatory input neuron (4); adult mushroom body modulatory input neuron (12)

Genes expressed here (1):
- CadN (Cadherin-N): (adult stage, immunohistochemistry) PMID:22542600

Further genes annotated to more specific terms (13):
Tdc2, EcR, SerT, fz2, fru, amn, Oamb, Ddc, DAT, Vmat, dnc, ple, CG17646
